Organism: Homo sapiens
Source: Harmonizome dataset GAD Gene-Disease Associations
Set type: disease
Association: gene-disease associations curated from genetic association studies
Measurement: genetic association by data aggregation from genome-wide association and other genetic association studies

Genes (17):
- SOD2 (superoxide dismutase 2)
- SLC26A4 (solute carrier family 26 member 4)
- GJB2 (gap junction protein beta 2)
- GSTM1 (glutathione S-transferase mu 1)
- GJB3 (gap junction protein beta 3)
- NR4A2 (nuclear receptor subfamily 4 group A member 2)
- SLC26A5 (solute carrier family 26 member 5)
- KCNE1 (potassium voltage-gated channel subfamily E regulatory subunit 1)
- KCNQ1 (potassium voltage-gated channel subfamily Q member 1)
- TECTA (tectorin alpha)
- GJB6 (gap junction protein beta 6)
- PJVK (pejvakin)
- GJA1 (gap junction protein alpha 1)
- GJC3 (gap junction protein gamma 3)
- GSTT1 (glutathione S-transferase theta 1)
- MT-TS1 (mitochondrially encoded tRNA serine 1 (UCN))
- GJB4 (gap junction protein beta 4)

Set: hearing impairment; hearing loss
disease cluster belonging to disease group unknown (Genetic Association Database)
